D-type glycerophospholipase activity
Aspergillus nidulans FGSC A4, Gene Ontology annotations

A glycerophospholipase activity that cleaves the second phosphodiester bond between the phosphate and phospholipid, releasing a phosphatidic acid.

Identifier: GO:0004630
Synonyms: D-type phospholipase activity; phospholipase D activity
Parent terms: is a glycerophospholipase activity; is a phosphoric diester hydrolase activity
Child terms with annotated genes: N-acylphosphatidylethanolamine-specific phospholipase D activity (2)
Aspect: molecular function
Evidence codes: IBA biological aspect of ancestor; IEA electronic annotation; IMP mutant phenotype

Genes annotated directly (4):
- pld3 (phospholipase D): enables, IBA; IEA
- pld2 (putative phospholipase D (PLD)): enables, IBA; IEA
- pldA (protein pldA): enables, IMP PMID:12892887; IBA; IEA
- ANIA_02586 (uncharacterized protein): enables, IBA; IEA

Further genes annotated to more specific terms (2):
ANIA_03132 ANIA_10421
